Organism: Homo sapiens
Source: ChEA3 tissue library, endocrine glands
Content: genes co-expressed with the factor in samples of this tissue

Co-expressed genes (300):
H2AZP3, DPCD, SEPSECS, TMCO5B, RPL30P4, RPLP1P6, RP11-1018J11.1, RPL13AP25, SLC17A4, RP1-102E24.1, EEF1A1P27, ELOBP1, RP11-350E12.5, CTD-2313D3.1, RP11-402J6.3, ZNF534, AC004019.10, KLHL34, MMP21, KIR2DP1, SMIM1, ALG1L11P, ALG1L10P, ACTG1P21, RP4-761I2.5,
RHOXF1P3, AC006116.13, ATP6V0E1P2, OR4K3, OR52A4P, VPS26AP1, AC007899.3, RPL21P112, RPL7AP57, RPL6P9, AC010894.4, RP11-489M13.1, RP11-38G5.3, CIB4, RPA2P3, AC004066.2, KRT18P61, RPL7L1P8, RP11-182N22.7, HNRNPA1P64, VDAC3P1, RBISP2, RPL5P26, ST6GALNAC1, PPIAP10,
RPL23AP89, RP11-489C13.1, RP11-93L14.1, RPS27P26, RPL31P35, RP11-23B7.4, GCSHP4, SLC9B1P3, RPL21P116, RP11-363I22.3, RP11-402L1.12, RP11-719L21.1, BTF3P4, RP11-219I21.1, HCRTR2, RP11-129H15.1, C1DP5, AC074121.4, PDCL3P1, RP11-734E19.1, RP3-455H14.1, DYNLL1P2, RPL37P25, SMIM18, RP1-6P5.2,
RPS20P21, CTB-2L9.1, RPL30P5, PTTG3P, SNRPEP3, AC009963.6, PKP4P1, AC105402.3, SNRPEP5, NUFIP1P1, RP1-273G13.2, RP11-54D18.4, TBC1D3JP, EPCIP, OR7E125P, XXBAC-BPG34I8.3, RPL31P3, RP1-49C23.1, RPSAP27, RP11-395L14.17, RP11-332O19.2, ZNF807P, H3C4, RPL23AP47, RPL22P22,
RP11-445P17.5, RP11-697H10.1, ADIPOR1P2, RP11-166N6.3, KIF4B, GAPDHP27, RP11-810D13.1, RP11-3K24.2, CTC-209L16.1, PIGFP1, PIN4, CROCCP1, HNRNPDP1, TMPRSS11A, RPL12P19, RP11-778J16.2, S100Z, RP11-611O2.2, OR4A49P, ASAH2, PABPC1P8, PHB1P8, ASB7, ZKSCAN4, RPL7AP15,
RP11-54D18.2, ERICH3, RPS12P23, RPS26P52, RPL7P46, AC002069.5, HMGB1P16, AC007618.3, CTC-463N11.1, RP4-566D2.1, ZNF23, FRG1FP, BTF3P5, AC097711.1, ADAM1A, CTC-458A3.1, PDCL3P5, TOMM20L, HOXB5, KLF3P1, RP11-841C19.1, CCT5P2, RPS10P20, GTF2IP23, RP11-791G16.2,
RP11-597K23.1, RPL21P2, LSM3P2, RPL21P65, RP5-1174J21.2, KB-1247B1.1, EIF4A2P1, ZNF98, RPS20P24, RPS24P6, NCAPGP2, CTD-3092A11.1, CISD2, SACK1E, RPS3AP25, ART1, ATP5PBP3, RP13-88F20.1, HMGN2P35, HMGB2P1, RP11-165N19.2, CD46P1, OSTCP4, RAD1P1, RPL31P11,
VDAC1P2, RP11-512F24.1, VCF2, CYP4A11, NACAP8, ELAVL3, CENPS-CORT, RP11-744D14.1, RP11-488C13.1, VSNL1, OR4A14P, CCDC38, SMIM5, TMEM14A, PTPRVP, RP11-731J8.1, VN1R48P, GS1-542M4.3, NACAP5, ATP5MC1P4, NAT1, TSACC, TRIM10, CCRL2, TRBV5-1,
TSPO2, MEIKIN, RP11-428F18.2, BTNL2, AC005086.1, CA8, RP11-700F16.2, RP11-76H14.2, NF1P9, ARG1, SEMG2, RP11-147K6.1, MTCYBP22, CTC-756D1.1, DMRTB1, NOL4, TOX4P1, RP11-47F1.1, ARHGEF39, EPB42, PDCL2, NEIL3, ATP5PDP1, CT45A6, RP11-363H12.1,
COPS8P2, RHAG, CIBAR1P1, ABCC13, SPTA1, RPL12P30, HOXB13, RP11-42O15.2, RP11-851M3.1, RAD17P1, AC136612.1, CR1L, HIGD1AP16, NLRP13, BPGM, FTLP15, NKPD1, HNRNPA1P41, CLIC4P1, GPHA2, AC013429.5, NPM1P39, RP11-466F5.6, ESX1, CNIH4,
SLC25A38P1, SERPINI1, GYPB, CTD-3131K8.1, ZNF582, HMGN2P20, CFAP96, RP11-214N15.5, RP11-417L14.1, ZMYM6, NEK3, CRIP3, FAM86MP, IGLV5-52, SMIM45, TMSB15A, TUBBP6, HMBS, ACTBP1, CCDC174, PAX4, PPIAP31, RPLP1P13, PHOSPHO1, RP11-58A11.2,
TEX56P, RPL34P26, RPL5P20, EFCAB8, TMCC2, DYDC2, CCDC13, RP4-796I17.5, RPL7P27, ABCG2, RPL36AP21, PTGES3P3, CPO, RBP7, CKS2, RPL21P3, GID8, AC092155.1, HBM, LINC03040, RPL7P24, RP11-401E9.3, SETSIP, ARMC2, GYPA

Transcription factor: ZNF501 (zinc finger protein 501)
